Organism: Homo sapiens
Source: Enrichr library lncHUB lncRNA Co-Expression
Set type: genes whose expression correlates most with the named gene across public RNA-seq samples
Resource: https://amp.pharm.mssm.edu/lnchub/

Genes (100):
- KNL1 (kinetochore scaffold 1)
- ATXN3L (ataxin 3 like)
- VCX2 (variable charge X-linked 2)
- SGO1 (shugoshin 1)
- EXO1 (exonuclease 1)
- TUBA3C (tubulin alpha 3c)
- MAGEA1 (MAGE family member A1)
- MAGEA3 (MAGE family member A3)
- RNF17 (ring finger protein 17)
- OR52E6 (olfactory receptor family 52 subfamily E member 6)
- ADAMTS14 (ADAM metallopeptidase with thrombospondin type 1 motif 14)
- KIF14 (kinesin family member 14)
- EID3 (EP300 interacting inhibitor of differentiation 3)
- H2BC15 (H2B clustered histone 15)
- F2RL2 (coagulation factor II thrombin receptor like 2)
- GTSF1 (gametocyte specific factor 1)
- MAGEA2B (MAGE family member A2B)
- HDGFL1 (HDGF like 1)
- WNT5A (Wnt family member 5A)
- CT45A3 (cancer/testis antigen family 45 member A3)
- OR52E5 (olfactory receptor family 52 subfamily E member 5)
- SOHLH2 (spermatogenesis and oogenesis specific basic helix-loop-helix 2)
- BRINP3 (BMP/retinoic acid inducible neural specific 3)
- ZNF28 (zinc finger protein 28)
- RFPL4B (ret finger protein like 4B)
- NEIL3 (nei like DNA glycosylase 3)
- MAGEC2 (MAGE family member C2)
- DDI1 (DDI proteasomal shuttling factor 1)
- C19orf84 (chromosome 19 open reading frame 84)
- SOST (sclerostin)
- OR5T1 (olfactory receptor family 5 subfamily T member 1)
- RNF2 (ring finger protein 2)
- MAGEA2 (MAGE family member A2)
- OR52N1 (olfactory receptor family 52 subfamily N member 1)
- PLPP5 (phospholipid phosphatase 5)
- F13A1 (coagulation factor XIII A chain)
- GTF2E1 (general transcription factor IIE subunit 1)
- HEATR1 (HEAT repeat containing 1)
- DARS2 (aspartyl-tRNA synthetase 2, mitochondrial)
- TPTE (transmembrane phosphatase with tensin homology)
- MAGEA6 (MAGE family member A6)
- PAGE2 (PAGE family member 2)
- KNTC1 (kinetochore associated 1)
- DCAF4L2 (DDB1 and CUL4 associated factor 4 like 2)
- STXBP5L (syntaxin binding protein 5L)
- PPP4R3C (protein phosphatase 4 regulatory subunit 3C)
- ZNF716 (zinc finger protein 716)
- CT55 (cancer/testis antigen 55)
- CT45A1 (cancer/testis antigen family 45 member A1)
- NAA11 (N-alpha-acetyltransferase 11, NatA catalytic subunit)
- XRCC2 (X-ray repair cross complementing 2)
- TGIF2LY (TGFB induced factor homeobox 2 like Y-linked)
- OR52E8 (olfactory receptor family 52 subfamily E member 8)
- LYG2 (lysozyme g2)
- OR52N2 (olfactory receptor family 52 subfamily N member 2)
- MAGEC1 (MAGE family member C1)
- RHOXF2 (Rhox homeobox family member 2)
- ZNF595 (zinc finger protein 595)
- G2E3 (G2/M-phase specific E3 ubiquitin protein ligase)
- SPATA31D1 (SPATA31 subfamily D member 1)
- CTAG2 (cancer/testis antigen 2)
- NABP1 (nucleic acid binding protein 1)
- SELENOI (selenoprotein I)
- OR51M1 (olfactory receptor family 51 subfamily M member 1)
- LARP4 (La ribonucleoprotein 4)
- CD163L1 (CD163 molecule like 1)
- ZNF492 (zinc finger protein 492)
- ESPL1 (extra spindle pole bodies like 1, separase)
- OR56B1 (olfactory receptor family 56 subfamily B member 1)
- TGIF2LX (TGFB induced factor homeobox 2 like X-linked)
- OR51B5 (olfactory receptor family 51 subfamily B member 5)
- DCAF8L2 (DDB1 and CUL4 associated factor 8 like 2)
- RHOXF2B (Rhox homeobox family member 2B)
- OR52E4 (olfactory receptor family 52 subfamily E member 4)
- ANKRD62 (ankyrin repeat domain 62)
- GAGE2A (G antigen 2A)
- IGF2BP1 (insulin like growth factor 2 mRNA binding protein 1)
- TSPYL6 (TSPY like 6)
- DDX4 (DEAD-box helicase 4)
- CSAG1 (chondrosarcoma associated gene 1)
- H2AC15 (H2A clustered histone 15)
- TMEM64 (transmembrane protein 64)
- NR6A1 (nuclear receptor subfamily 6 group A member 1)
- OR8G1 (olfactory receptor family 8 subfamily G member 1)
- OR52N5 (olfactory receptor family 52 subfamily N member 5)
- FAM47A (family with sequence similarity 47 member A)
- CIP2A (cellular inhibitor of PP2A)
- PNPT1 (polyribonucleotide nucleotidyltransferase 1)
- OR8G5 (olfactory receptor family 8 subfamily G member 5)
- CEACAM3 (CEA cell adhesion molecule 3)
- DDX53 (DEAD-box helicase 53)
- MAGEA12 (MAGE family member A12)
- OR8K5 (olfactory receptor family 8 subfamily K member 5)
- NSUN3 (NOP2/Sun RNA methyltransferase 3)
- SAGE1 (sarcoma antigen 1)
- FAM133A (family with sequence similarity 133 member A)
- AFG2A (AAA ATPase AFG2A)
- SLC7A11 (solute carrier family 7 member 11)
- MAGEB2 (MAGE family member B2)
- MAGEB1 (MAGE family member B1)

Set: LINC00383
